Organism: Mus musculus
Source: miEAA, TransmiR Transcription factors precursor

microRNAs (85):
mmu-mir-7075, mmu-mir-5616, mmu-mir-3535, mmu-mir-6951, mmu-mir-7061, mmu-mir-1970b, mmu-mir-6954, mmu-mir-7081, mmu-mir-3112, mmu-mir-3103, mmu-mir-7119, mmu-mir-6902, mmu-mir-3084-1, mmu-mir-7003, mmu-mir-1951, mmu-mir-7068, mmu-mir-12185, mmu-mir-3618, mmu-mir-1306, mmu-mir-3620, mmu-mir-7017, mmu-mir-6928, mmu-mir-5135, mmu-mir-93, mmu-mir-697,
mmu-mir-7674, mmu-mir-106b, mmu-mir-7089, mmu-mir-693, mmu-mir-16-1, mmu-mir-103-2, mmu-mir-6975, mmu-mir-15a, mmu-mir-7675, mmu-mir-128-1, mmu-mir-6930, mmu-mir-704, mmu-mir-3572, mmu-mir-5101, mmu-mir-6993, mmu-mir-12192, mmu-mir-8094, mmu-mir-5622, mmu-mir-1291, mmu-mir-5133, mmu-mir-497b, mmu-mir-6236, mmu-mir-339, mmu-mir-709, mmu-mir-1933,
mmu-mir-1934, mmu-mir-7648, mmu-mir-3062, mmu-mir-6374, mmu-mir-15b, mmu-mir-6967-1, mmu-mir-5134, mmu-mir-6965, mmu-mir-6967-2, mmu-mir-12181, mmu-mir-3098, mmu-mir-7049, mmu-mir-340, mmu-mir-6345, mmu-mir-6996, mmu-mir-6994, mmu-mir-7084, mmu-mir-1892, mmu-mir-491, mmu-mir-6960, mmu-mir-1950, mmu-mir-7661, mmu-mir-5116, mmu-mir-343, mmu-mir-134,
mmu-mir-3073a, mmu-mir-16-2, mmu-mir-25, mmu-mir-688, mmu-mir-7033, mmu-mir-719, mmu-mir-6916, mmu-mir-101c, mmu-mir-3473e, mmu-mir-7054

microRNA set: Sirt1
